GO term: positive regulation of calcium-mediated signaling
Species: Gallus gallus
Database: Gene Ontology annotations
Description: Any process that activates or increases the frequency, rate or extent of calcium-mediated signaling.
Identifier: GO:0050850
Synonyms: positive regulation of calcium-mediated signalling; up regulation of calcium-mediated signaling; up-regulation of calcium-mediated signaling; upregulation of calcium-mediated signaling
Parent terms: is a regulation of calcium-mediated signaling; is a positive regulation of intracellular signal transduction
Regulates: positively regulates calcium-mediated signaling
Child terms with annotated genes: positive regulation of calcineurin-mediated signaling (6); positive regulation of CAMKK-AMPK signaling cascade (1)
Aspect: biological process
Evidence codes: IEA electronic annotation

Genes annotated directly: involved in, IEA (12):
APP, CALCR, EDN2, GRM5, HTT, NEUROD2, NMUR1, P2RX4, PDGFRB, PTPRC, RAMP3, TREM2

Further genes annotated to more specific terms (6):
- IGF1 (insulin like growth factor 1)
- C10orf71 (C10orf71 homolog)
- CHERP (calcium homeostasis endoplasmic reticulum protein)
- LMCD1 (LIM and cysteine rich domains 1)
- PTBP1 (polypyrimidine tract binding protein 1)
- CIB1 (calcium and integrin binding family member 1)
